# spliceosomal tri-snRNP complex assembly

Organism: Schizosaccharomyces pombe
Source: Gene Ontology annotations
Aspect: biological process
Evidence codes: IBA biological aspect of ancestor; IEA electronic annotation; ISO sequence orthology; ISS sequence or structural similarity

The formation of a tri-snRNP complex containing U4 and U6 (or U4atac and U6atac) snRNAs and U5 snRNAs and associated proteins. This includes reannealing of U4 and U6 (or U4atac and U6atac) snRNAs released from previous rounds of splicing to reform the U4/U6 snRNP (or U4atac/U6atac snRNP) as well as the subsequent association of the U5 snRNP with the U4/U6 snRNP (or U4atac/U6atac snRNP) to form a tri-snRNP that is ready to reassemble into another spliceosome complex.

Genes annotated directly (6):
- cwf10 (GTPase Cwf10): involved in, ISO
- lin1 (U5 snRNP complex subunit LIN1): involved in, ISS; IBA
- prp1 (U4/U6-U5 snRNP complex subunit Prp1): involved in, IBA
- prp24 (RNA-binding protein Prp24): involved in, ISO
- prp31 (U4/U6-U5 snRNP complex subunit Prp31): involved in, IEA; ISS
- spf30 (splicing factor Spf30): involved in, ISS

Identifier: GO:0000244
Synonyms: assembly of spliceosomal tri-snRNP; spliceosomal tri-snRNP assembly
Parent terms: is a spliceosomal snRNP assembly
